Organism: Rattus norvegicus
Source: Gene Ontology annotations
Aspect: biological process
Evidence codes: IEA electronic annotation; ISO sequence orthology; ISS sequence or structural similarity

Genes annotated directly (1):
- Tppp (tubulin polymerization promoting protein): involved in, ISS; IEA; ISO

Further genes annotated to more specific terms (4):
Cpap, Cep192, Nin, Mzt1

GO term: microtubule nucleation by microtubule organizing center
The 'de novo' formation of a microtubule, mediated by the microtubule organizing center.
Identifier: GO:0051418
Synonyms: microtubule nucleation by microtubule organising centre; microtubule nucleation by MTOC; microtubule organizing center-mediated microtubule nucleation; MTOC-mediated microtubule nucleation
Parent terms: is a microtubule nucleation
Child terms with annotated genes: astral microtubule nucleation (1); microtubule nucleation by interphase microtubule organizing center (1); centrosome-templated microtubule nucleation (2)
